Organism: Homo sapiens
Source: Harmonizome dataset dbGAP Gene-Trait Associations
Set type: trait
Association: gene-trait associations curated from genetic association studies
Measurement: genetic association by data aggregation from genome-wide association and other genetic association studies

Genes (5):
WWOX, KIAA0319, WDR64, KDM4C, ADARB2

Gene set: Response to radiation
Any process that results in a change in state or activity of a cell or an organism (in terms of movement, secretion, enzyme production, gene expression, etc.) as a result of an electromagnetic radiation stimulus. Electromagnetic radiation is a propagating wave in space with electric and magnetic components. These components oscillate at right angles to each other and to the direction of propagation. (Gene Ontology, GO_0009314)
